Positive Regulation of Steroid Metabolic Process (GO:0045940)
Homo sapiens, Enrichr library GO Biological Process 2026

Set type: genes annotated to a Gene Ontology biological process
Resource: http://www.geneontology.org/

Genes (10):
FSHB, CES1, CGA, SCP2, APOE, APOA1, STARD4, AGTR1, LDLRAP1, AGT
